Chronic berylliosis
Homo sapiens, Enrichr library Rare Diseases GeneRIF ARCHS4 Predictions

Set type: genes associated with a disease
Resource: https://www.ncbi.nlm.nih.gov/gene/about-generif

Genes (200):
ACOD1, ACP5, ADA2, ADGRE2, ADORA2A, ADPRH, AIF1, AMPD3, ARID5A, BATF, BCL2A1, BCL3, C1QA, C1QC, C3AR1, CCL3, CCL3L3, CCR1, CCR5, CCRL2, CD163, CD274, CD4, CD40, CD48,
CD53, CD68, CD80, CD83, CD84, CD86, CEBPB, CH507-9B2.1, CREG1, CTSB, CTSH, CTSZ, CXCL3, CXCL8, CYBA, CYTH1, DHX58, DOCK2, DRAM1, DUSP2, DUSP5, EHD1, ELF4, EMILIN2, EPSTI1,
FCER1G, FCGRT, FERMT3, FOLR2, FTL, GBP2, GM2A, GPR132, GPR84, GRAMD1A, GRN, HCK, HCLS1, HELZ2, HLA-A, HLA-B, HLA-DMA, HLA-DMB, HLA-DPA1, HLA-DPB1, HLA-DQB1, HLA-DRA, HLA-DRB1, HLA-DRB3, ICAM1,
IER3, IFI30, IFI35, IFIH1, IL10, IL10RA, IL15RA, IL1B, IL27, IRAK2, IRF1, IRF5, IRF7, ISG20, ITGAX, KCNN4, KMO, LACTB, LAP3, LAPTM5, LCP1, LCP2, LGALS9, LGMN, LILRB1,
LILRB2, LILRB4, LILRB5, LITAF, LPXN, LYN, MAN2B1, MAP2K3, MAP3K8, MAPKAPK2, METRNL, MGAT1, MMP19, MMP9, MOB3C, MSC, MX2, MYO1G, MYO9B, NCF2, NCKAP1L, NEURL3, NFKB1, NFKB2, NFKBIE,
NINJ1, NIPAL4, NOD2, NPL, OAS2, OASL, OGFR, OSCAR, PARP12, PFKFB3, PIK3AP1, PIK3R5, PILRA, PIM3, PLAUR, PLEK, PLEKHO1, PLEKHO2, PML, PPP1R18, PRKCD, PSAP, PTGS2, PTPN1, PTPN6,
PTPRE, RAB7B, RAPGEF1, RASSF5, RELB, RHOG, RNF19B, RUNX3, SAMSN1, SBNO2, SERPINB2, SIGLEC1, SIGLEC9, SLAMF1, SLAMF7, SLC15A3, SLC2A6, SLC43A2, SOCS1, SOCS3, SOD2, SPHK1, SPI1, SQOR, SRC,
STAT5A, STX11, TAP1, TCIRG1, TFEC, THEMIS2, TICAM1, TLR2, TNF, TNFAIP2, TNFAIP8, TNFRSF14, TNFRSF1B, TNFSF9, TNIP1, TNIP3, TOM1, TRAF1, TSPAN33, TYMP, TYROBP, UNC93B1, VAV1, ZC3H12A, ZNFX1
